Choanal atresia-athelia-hypothyroidism-delayed puberty-short stature syndrome
Homo sapiens, Orphanet rare diseases and associated genes

A rare genetic multiple congenital anomalies/dysmorphic syndrome characterized by choanal atresia, athelia or hypoplastic nipples, branchial arch abnormalities, external ear malformations, hearing loss, thyroid abnormalities, delayed or absent pubertal development, and short stature. Developmental delay / intellectual disability are variably reported.

Identifier: ORPHA:589856
Parent terms: is a Nose and cavum anomaly; is a Multiple congenital anomalies/dysmorphic syndrome-intellectual disability; is a Rare syndromic genetic deafness; is a Genetic multiple congenital anomalies/dysmorphic syndrome-intellectual disability; is a Syndromic hypothyroidism; is a Syndrome with hypoparathyroidism; is a Genetic nose and cavum anomaly

Associated genes (1):
- KMT2D (lysine methyltransferase 2D): disease-causing germline mutation(s), PMID:31949313
